microRNA set: negative regulation of glial cell proliferation (GO:0060253)
Species: Mus musculus
Database: miEAA, GO Annotations indirect mature

microRNAs (43):
- mmu-miR-103-3p
- mmu-miR-124-3p
- mmu-miR-124-5p
- mmu-miR-128-3p
- mmu-miR-136-5p
- mmu-miR-137-3p
- mmu-miR-138-5p
- mmu-miR-139-5p
- mmu-miR-143-3p
- mmu-miR-146a-3p
- mmu-miR-146a-5p
- mmu-miR-146b-5p
- mmu-miR-149-5p
- mmu-miR-15a-5p
- mmu-miR-17-5p
- mmu-miR-181a-5p
- mmu-miR-1a-3p
- mmu-miR-204-5p
- mmu-miR-223-3p
- mmu-miR-23b-3p
- mmu-miR-24-3p
- mmu-miR-27a-3p
- mmu-miR-27b-3p
- mmu-miR-301b-3p
- mmu-miR-335-3p
- mmu-miR-335-5p
- mmu-miR-340-5p
- mmu-miR-344d-3p
- mmu-miR-344e-3p
- mmu-miR-34a-3p
- mmu-miR-34a-5p
- mmu-miR-34b-5p
- mmu-miR-34c-5p
- mmu-miR-380-3p
- mmu-miR-410-3p
- mmu-miR-466q
- mmu-miR-5126
- mmu-miR-541-5p
- mmu-miR-653-5p
- mmu-miR-673-5p
- mmu-miR-758-3p
- mmu-miR-7b-5p
- mmu-miR-9-5p
